Organism: Homo sapiens
Source: miEAA, miRTarBase mature

microRNAs (99):
- hsa-miR-6794-3p
- hsa-miR-1304-3p
- hsa-miR-1297
- hsa-miR-3672
- hsa-miR-150-5p
- hsa-miR-6778-3p
- hsa-miR-4743-3p
- hsa-miR-5683
- hsa-miR-296-3p
- hsa-miR-6894-5p
- hsa-miR-6505-5p
- hsa-miR-423-5p
- hsa-miR-520a-5p
- hsa-miR-411-5p
- hsa-miR-1914-3p
- hsa-miR-6513-3p
- hsa-miR-484
- hsa-miR-501-5p
- hsa-miR-3135b
- hsa-miR-5589-5p
- hsa-miR-5194
- hsa-miR-6829-3p
- hsa-miR-4698
- hsa-miR-125a-3p
- hsa-miR-34a-5p
- hsa-miR-4652-3p
- hsa-miR-3155a
- hsa-miR-4710
- hsa-miR-4722-3p
- hsa-miR-5001-3p
- hsa-miR-6864-3p
- hsa-miR-323a-5p
- hsa-miR-30b-5p
- hsa-miR-4639-3p
- hsa-miR-504-3p
- hsa-miR-6506-5p
- hsa-miR-7855-5p
- hsa-miR-500a-5p
- hsa-miR-4731-5p
- hsa-miR-2115-5p
- hsa-miR-7-5p
- hsa-miR-5698
- hsa-miR-6727-3p
- hsa-miR-1295b-3p
- hsa-miR-6888-3p
- hsa-miR-8062
- hsa-miR-4726-3p
- hsa-miR-6764-5p
- hsa-miR-4294
- hsa-miR-3180-5p
- hsa-miR-7114-3p
- hsa-miR-6747-3p
- hsa-miR-1976
- hsa-miR-525-5p
- hsa-miR-186-3p
- hsa-let-7b-5p
- hsa-miR-4465
- hsa-miR-4279
- hsa-miR-5089-5p
- hsa-miR-3652
- hsa-miR-1265
- hsa-miR-8055
- hsa-miR-2392
- hsa-miR-140-3p
- hsa-miR-627-3p
- hsa-miR-6787-3p
- hsa-miR-552-3p
- hsa-miR-324-3p
- hsa-miR-3605-5p
- hsa-miR-1180-5p
- hsa-miR-6738-5p
- hsa-miR-3184-5p
- hsa-miR-129-5p
- hsa-miR-6791-3p
- hsa-miR-876-3p
- hsa-miR-106a-5p
- hsa-let-7e-5p
- hsa-miR-26b-5p
- hsa-miR-6782-5p
- hsa-miR-3149
- hsa-miR-6758-3p
- hsa-miR-122-5p
- hsa-miR-148a-5p
- hsa-miR-876-5p
- hsa-miR-6836-3p
- hsa-miR-3167
- hsa-miR-3155b
- hsa-miR-193b-3p
- hsa-miR-1915-3p
- hsa-miR-16-5p
- hsa-miR-6840-3p
- hsa-miR-6734-5p
- hsa-miR-6807-5p
- hsa-miR-26a-5p
- hsa-miR-18a-3p
- hsa-miR-3664-5p
- hsa-miR-4430
- hsa-miR-3186-5p
- hsa-miR-619-5p

microRNA set: TTLL12
